# Larsen-like syndrome

Organism: Homo sapiens
Source: Enrichr library Rare Diseases AutoRIF Gene Lists
Set type: genes associated with a disease
Resource: https://amp.pharm.mssm.edu/geneshot/

Genes (13):
- B3GAT3 (beta-1,3-glucuronyltransferase 3)
- B4GALT6 (beta-1,4-galactosyltransferase 6)
- B4GALT7 (beta-1,4-galactosyltransferase 7)
- COL1A1 (collagen type I alpha 1 chain)
- COL1A2 (collagen type I alpha 2 chain)
- COL3A1 (collagen type III alpha 1 chain)
- COL5A2 (collagen type V alpha 2 chain)
- F13A1 (coagulation factor XIII A chain)
- FLNB (filamin B)
- PKD2 (polycystin 2, transient receptor potential cation channel)
- PKHD1 (PKHD1 ciliary IPT domain containing fibrocystin/polyductin)
- PTER (phosphotriesterase related)
- TBX10 (T-box transcription factor 10)
